Organism: Candida albicans SC5314
Source: Gene Ontology annotations
Aspect: biological process
Evidence codes: IEA electronic annotation

Genes annotated directly (2):
- CAALFM_C206080CA (uncharacterized protein): acts upstream of or within, IEA
- CAALFM_C503840WA: acts upstream of or within, IEA

Further genes annotated to more specific terms (3):
THI6, THI13, THI20

GO term: thiamine metabolic process
The chemical reactions and pathways involving thiamine (vitamin B1), a water soluble vitamin present in fresh vegetables and meats, especially liver.
Identifier: GO:0006772
Synonyms: thiamin metabolic process; thiamin metabolism; thiamine metabolism; vitamin B1 metabolic process; vitamin B1 metabolism
Parent terms: is a primary alcohol metabolic process; is a thiamine-containing compound metabolic process
Child terms with annotated genes: thiamine biosynthetic process (4)
